Gene list: ST6GAL2
Species: Homo sapiens
Database: Harmonizome dataset Pathway Commons Protein-Protein Interactions
Description: ST6 beta-galactosamide alpha-2,6-sialyltranferase 2. This locus encodes a sialyltransferase. The encoded type II transmembrane protein catalyzes the transfer of sialic acid from CMP to an oligosaccharide substrate. Polymorphisms at this locus may be associated with variations in risperidone response in schizophrenic patients. Alternatively spliced transcript variants have been described. [provided by RefSeq, Jan 2012] (NCBI Entrez Gene Database, 84620)
Link: http://www.ncbi.nlm.nih.gov/gene/84620
Set type: interacting protein
Association: protein-protein associations from low-throughput or high-throughput protein-protein interaction data
Measurement: association by data aggregation

Genes (75):
ILF3, PKP3, DKC1, LIMA1, JUP, MARVELD2, DDX3X, RGS7, PRKCD, ADD3, GTF3C2, DTX3L, MIOS, ZC3H18, MCM6, NUP88, THRAP3, TTC7A, MCM2, SIPA1L1, LZTS2, USP39, LSR, PPAN, MATR3,
ARHGEF7, CAMK2G, MCM7, LYN, HSP90AB1, HSP90AA1, WDR43, DDX51, GFPT1, STT3B, SNTB2, MYO1C, NOP56, DDX21, MCM4, CTNND1, ARHGEF6, CTNNA1, LMNB1, SDAD1, PRPF3, LAD1, PKP2, CILK1, LARP7,
ABLIM3, DYRK1B, LMNB2, RBM14, JCAD, UTP18, BUD13, FIP1L1, AHNAK, CTTN, HACD3, RSRC2, XRN2, ZNF185, SNW1, ALG3, EXOSC9, LMNA, IQSEC1, RBM39, CTNNB1, BCLAF1, PLEC, PPP1R12A, NOP2
